Organism: Danio rerio
Source: ZFIN single-gene phenotypes, by affected structure or process
Aspect: zebrafish anatomy

Genes whose perturbation gives this phenotype (1):
- bsx (brain specific homeobox): (absent) bsx<m1376/m1376> (AB/TL) ZDB-PUB-180628-2; (pineal gland development decreased process quality) bsx<m1376/m1376> (AB/TL) ZDB-PUB-180628-2; (cell differentiation decreased occurrence) bsx<m1376/m1376> (AB/TL) ZDB-PUB-180628-2

Phenotype: pinealocyte
Identifier: ZFA:0009284
Synonyms: pinealocytes
Parent terms: is a anatomical entity; is a endocrine cell; part of epiphysis
